Transcription factor: Rad21 (RAD21 cohesin complex component) (part 3 of 5)
Species: Mus musculus
Database: TFLink, small- and large-scale evidence

Targets, continued:
Ice2, Icmt, Icos, Icosl, Id1, Id2, Id3, Id4, Ide, Idh1, Idh2, Idh3a, Idh3b, Idh3g, Idi1, Idnk, Ido1, Ido2, Ids, Idua, Ier2, Ier3, Ier3ip1, Ier5, Ier5l,
Iffo1, Iffo2, Ifi202b, Ifi203, Ifi204, Ifi205, Ifi206, Ifi207, Ifi208, Ifi209, Ifi211, Ifi213, Ifi214, Ifi27, Ifi27l2a, Ifi30, Ifi35, Ifi44, Ifi44l, Ifi47, Ifih1, Ifit1, Ifit1bl1, Ifit1bl2, Ifit2,
Ifit3, Ifit3b, Ifitm1, Ifitm10, Ifitm2, Ifitm3, Ifitm5, Ifitm6, Ifitm7, Ifna4, Ifna9, Ifnar1, Ifnar2, Ifnb1, Ifne, Ifngr1, Ifngr2, Ifnlr1, Ifnz, Ifrd1, Ifrd2, Ift122, Ift140, Ift172, Ift20,
Ift22, Ift25, Ift27, Ift38, Ift43, Ift46, Ift52, Ift54, Ift56, Ift57, Ift70a1, Ift70a2, Ift70b, Ift74, Ift80, Ift81, Ift88, Iftap, Igbp1, Igdcc3, Igdcc4, Igf1, Igf1r, Igf2, Igf2bp1,
Igf2bp2, Igf2bp3, Igf2r, Igfals, Igfbp1, Igfbp2, Igfbp3, Igfbp4, Igfbp5, Igfbp6, Igfbp7, Igfbpl1, Igflr1, Igfn1, Ighd, Ighj4, Ighm, Ighmbp2, Ighv1-11, Ighv1-12, Ighv1-13, Ighv1-24, Ighv1-5, Ighv1-52, Ighv1-53,
Ighv1-55, Ighv1-58, Ighv1-59, Ighv1-61, Ighv1-62-1, Ighv1-62-3, Ighv1-64, Ighv1-67, Ighv1-69, Ighv1-71, Ighv1-74, Ighv1-84, Ighv11-1, Ighv12-3, Ighv15-2, Ighv2-6, Ighv3-6, Ighv5-9, Ighv6-3, Ighv8-12, Ighv8-5, Ighv8-6, Ighv8-8, Igkc, Igkj1,
Igkj2, Igkj3, Igkj4, Igkj5, Igkv1-110, Igkv1-117, Igkv1-122, Igkv1-133, Igkv1-135, Igkv1-35, Igkv1-88, Igkv10-94, Igkv10-95, Igkv10-96, Igkv11-125, Igkv12-44, Igkv12-46, Igkv12-89, Igkv12-98, Igkv13-85, Igkv14-100, Igkv14-111, Igkv14-126, Igkv14-130, Igkv15-103,
Igkv16-104, Igkv17-121, Igkv17-127, Igkv18-36, Igkv19-93, Igkv2-109, Igkv2-112, Igkv2-137, Igkv20-101-2, Igkv3-1, Igkv3-10, Igkv3-12, Igkv3-2, Igkv3-3, Igkv3-4, Igkv3-5, Igkv3-7, Igkv4-51, Igkv4-53, Igkv4-55, Igkv4-58, Igkv4-59, Igkv4-78, Igkv4-79, Igkv4-80,
Igkv4-81, Igkv4-90, Igkv6-13, Igkv6-14, Igkv6-15, Igkv6-17, Igkv6-20, Igkv6-23, Igkv6-25, Igkv6-29, Igkv6-32, Igkv7-33, Igkv8-16, Igkv8-18, Igkv8-19, Igkv8-21, Igkv8-24, Igkv8-27, Igkv8-28, Igkv8-30, Igkv8-34, Igkv9-120, Igkv9-123, Igkv9-124, Iglc1,
Iglc2, Iglc3, Iglc4, Iglj1, Iglj2, Iglj3, Iglj3p, Igll1, Iglon5, Iglv1, Iglv3, Igsf1, Igsf10, Igsf11, Igsf21, Igsf23, Igsf3, Igsf5, Igsf6, Igsf8, Igsf9, Igsf9b, Igtp, Ihh, Iigp1c,
Ik, Ikbip, Ikbkb, Ikbke, Ikbkg, Ikzf2, Ikzf3, Ikzf4, Ikzf5, Il10, Il10ra, Il10rb, Il11, Il11ra1, Il12a, Il12b, Il12rb1, Il12rb2, Il13, Il13ra1, Il15, Il15ra, Il16, Il17c, Il17d,
Il17f, Il17ra, Il17rb, Il17rc, Il17rd, Il17re, Il18bp, Il18r1, Il18rap, Il1a, Il1b, Il1r1, Il1r2, Il1rap, Il1rapl1, Il1rapl2, Il1rl1, Il1rl2, Il1rn, Il2, Il20ra, Il20rb, Il21, Il21r, Il22ra1,
Il23a, Il24, Il27, Il27ra, Il2ra, Il2rb, Il2rg, Il33, Il34, Il3ra, Il4, Il4i1, Il4ra, Il5, Il6, Il6ra, Il6st, Il7, Il7r, Il9r, Ildr1, Ildr2, Ilf2, Ilf3, Ilk,
Ilkap, Ilrun, Immp1l, Immp2l, Immt, Imp3, Imp4, Impa1, Impa2, Impact, Impdh1, Impdh2, Ina, Inafm1, Inafm2, Inava, Inca1, Incenp, Inf2, Ing1, Ing2, Ing3, Ing4, Ing5, Inha,
Inhba, Inhbb, Inhbc, Inhbe, Inhca, Inip, Inka1, Inka2, Inmt, Ino80, Ino80b, Ino80c, Ino80d, Ino80e, Inpp1, Inpp4a, Inpp4b, Inpp5a, Inpp5b, Inpp5d, Inpp5e, Inpp5f, Inpp5j, Inpp5k, Inppl1,
Insc, Insig1, Insig2, Insl5, Insl6, Insm1, Insm2, Insr, Insrr, Insyn1, Insyn2a, Insyn2b, Ints1, Ints10, Ints11, Ints12, Ints13, Ints14, Ints2, Ints3, Ints4, Ints5, Ints6, Ints6l, Ints7,
Ints8, Ints9, Intu, Invs, Ip6k1, Ip6k2, Ipcef1, Ipmk, Ipo11, Ipo13, Ipo4, Ipo5, Ipo7, Ipo8, Ipo9, Ipp, Ippk, Iqank1, Iqcb1, Iqcc, Iqce, Iqcf3, Iqcg, Iqch, Iqck,
Iqgap1, Iqgap2, Iqgap3, Iqsec1, Iqsec2, Iqub, Irag1, Irag2, Irak1, Irak1bp1, Irak2, Irak3, Irak4, Ireb2, Irf1, Irf2, Irf2bp1, Irf2bp2, Irf2bpl, Irf3, Irf4, Irf5, Irf6, Irf7, Irf8,
Irf9, Irgm1, Irgm2, Irgq, Irs1, Irs2, Irs3, Irs4, Irx1, Irx2, Irx3, Irx5, Irx6, Isca1, Isca2, Iscu, Isg15, Isg20, Isg20l2, Isl1, Isl2, Islr, Islr2, Ism1, Ism2,
Isoc1, Isoc2a, Isoc2b, Ist1, Isx, Isy1, Isyna1, Itch, Itfg1, Itfg2, Itga1, Itga10, Itga11, Itga2, Itga2b, Itga3, Itga4, Itga5, Itga6, Itga7, Itga8, Itga9, Itgad, Itgae, Itgal,
Itgam, Itgav, Itgax, Itgb1, Itgb1bp1, Itgb1bp2, Itgb2, Itgb2l, Itgb3, Itgb3bp, Itgb4, Itgb5, Itgb6, Itgb7, Itgb8, Itgbl1, Itih1, Itih2, Itih3, Itih4, Itih5, Itk, Itln1, Itm2a, Itm2b,
Itm2c, Itpa, Itpk1, Itpka, Itpkb, Itpkc, Itpr1, Itpr2, Itpr3, Itprid2, Itprip, Itpripl1, Itpripl2, Itsn1, Itsn2, Ivd, Ivns1abp, Iws1, Iyd, Izumo1, Izumo1r, Izumo2, Izumo4, Jade1, Jade2,
Jade3, Jag1, Jag2, Jagn1, Jak1, Jak2, Jak3, Jakmip1, Jakmip2, Jakmip3, Jam2, Jam3, Jaml, Jarid2, Jazf1, Jcad, Jdp2, Jhy, Jkamp, Jmjd1c, Jmjd4, Jmjd6, Jmjd7, Jmjd8, Jmy,
Josd1, Josd2, Jph1, Jph2, Jph3, Jph4, Jpt1, Jpt2, Jrk, Jrkl, Jtb, Jun, Junb, Jund, Jup, Kalrn, Kank1, Kank2, Kank3, Kank4, Kansl1, Kansl1l, Kansl2, Kansl3, Kantr,
Kars1, Kash5, Kat14, Kat2a, Kat2b, Kat5, Kat6a, Kat6b, Kat7, Kat8, Katna1, Katnal1, Katnal2, Katnb1, Katnbl1, Katnip, Kazald1, Kazn, Kbtbd11, Kbtbd12, Kbtbd2, Kbtbd3, Kbtbd4, Kbtbd6, Kbtbd7,
Kbtbd8, Kcmf1, Kcna1, Kcna2, Kcna3, Kcna4, Kcna6, Kcna7, Kcnab1, Kcnab2, Kcnab3, Kcnb1, Kcnb2, Kcnc1, Kcnc2, Kcnc3, Kcnc4, Kcnd1, Kcnd2, Kcnd3, Kcne1, Kcne3, Kcne4, Kcng1, Kcng2,
Kcng3, Kcnh1, Kcnh2, Kcnh3, Kcnh4, Kcnh5, Kcnh6, Kcnh7, Kcnip1, Kcnip2, Kcnip3, Kcnip4, Kcnj1, Kcnj10, Kcnj11, Kcnj12, Kcnj13, Kcnj14, Kcnj15, Kcnj16, Kcnj2, Kcnj3, Kcnj4, Kcnj5, Kcnj6,
Kcnj8, Kcnj9, Kcnk10, Kcnk12, Kcnk13, Kcnk15, Kcnk2, Kcnk3, Kcnk5, Kcnk6, Kcnk7, Kcnma1, Kcnmb3, Kcnmb4, Kcnn1, Kcnn2, Kcnn3, Kcnn4, Kcnq1, Kcnq2, Kcnq3, Kcnq4, Kcnq5, Kcnrg, Kcns1,
Kcns3, Kcnt1, Kcnt2, Kcnu1, Kcnv2, Kcp, Kctd1, Kctd10, Kctd11, Kctd12, Kctd12b, Kctd13, Kctd14, Kctd15, Kctd16, Kctd17, Kctd18, Kctd19, Kctd2, Kctd20, Kctd21, Kctd3, Kctd4, Kctd5, Kctd6,
Kctd7, Kctd8, Kctd9, Kdelr1, Kdelr2, Kdelr3, Kdf1, Kdg4, Kdm1a, Kdm1b, Kdm2b, Kdm3a, Kdm3b, Kdm4a, Kdm4b, Kdm4c, Kdm4d, Kdm5a, Kdm5b, Kdm5c, Kdm5d, Kdm6a, Kdm6b, Kdm7a, Kdm8,
Kdr, Kdsr, Keap1, Keg1, Kel, Khdc1a, Khdc3, Khdc4, Khdrbs1, Khdrbs2, Khdrbs3, Khk, Khnyn, Khsrp, Kiaa0100, Kiaa0895, Kiaa1522, Kidins220, Kif11, Kif12, Kif13a, Kif13b, Kif14, Kif15, Kif16b,
Kif17, Kif18a, Kif18b, Kif19a, Kif1a, Kif1b, Kif1c, Kif20a, Kif20b, Kif21a, Kif21b, Kif22, Kif23, Kif24, Kif26a, Kif26b, Kif28, Kif2a, Kif2c, Kif3a, Kif3b, Kif3c, Kif4, Kif5b, Kif5c,
Kif6, Kif7, Kif9, Kifap3, Kifbp, Kifc1, Kifc2, Kifc3, Kifc5b, Kin, Kirrel1, Kirrel2, Kirrel3, Kiss1, Kiss1r, Kit, Kitl, Kiz, Kl, Klb, Klc1, Klc2, Klc3, Klc4, Klf10,
Klf11, Klf13, Klf14, Klf15, Klf16, Klf2, Klf3, Klf4, Klf5, Klf7, Klf8, Klf9, Klhdc1, Klhdc10, Klhdc2, Klhdc3, Klhdc4, Klhdc7a, Klhdc7b, Klhdc8a, Klhdc8b, Klhdc9, Klhl1, Klhl10, Klhl11,
Klhl12, Klhl13, Klhl14, Klhl15, Klhl17, Klhl18, Klhl2, Klhl20, Klhl21, Klhl22, Klhl23, Klhl24, Klhl25, Klhl26, Klhl28, Klhl29, Klhl3, Klhl32, Klhl33, Klhl34, Klhl35, Klhl36, Klhl38, Klhl42, Klhl5,
Klhl6, Klhl7, Klhl8, Klhl9, Klk1, Klk10, Klk12, Klk1b11, Klk1b24, Klk1b4, Klk4, Klk8, Klkb1, Klra1, Klra17, Klra2, Klra3, Klra5, Klra7, Klrb1a, Klrb1b, Klrb1c, Klrb1f, Klrd1, Klrg2,
Klri2, Klrk1, Kmo, Kmt2a, Kmt2b, Kmt2d, Kmt2e, Kmt5a, Kmt5b, Kmt5c, Kncn, Kndc1, Kng1, Kng2, Knl1, Knop1, Knstrn, Kntc1, Kpna1, Kpna2, Kpna3, Kpna4, Kpna6, Kpna7, Kpnb1,
Kptn, Krabd3, Krabd5, Kras, Krcc1, Kremen1, Kremen2, Kri1, Krit1, Krr1, Krt1, Krt18, Krt19, Krt20, Krt222, Krt23, Krt4, Krt7, Krt76, Krt8, Krt80, Krt83, Krt86, Krt87, Krtap1-5,
Krtap10-31, Krtap12-21, Krtap13-21, Krtap16-3, Krtap17-1, Krtap28-10, Krtap3-1, Krtap31-1, Krtap31-3, Krtap4-16, Krtap4-25, Krtap4-27, Krtap9-20, Krtcap2, Krtcap3, Krtdap, Ksr1, Ksr2, Kti12, Ktn1, Kxd1, Ky, Kyat1, Kyat3, Kynu,
L1cam, L1td1, L2hgdh, L3hypdh, L3mbtl1, L3mbtl2, L3mbtl3, L3mbtl4, Lacc1, Lactb, Lactb2, Lactbl1, Lad1, Lag3, Lage3, Lair1, Lama1, Lama2, Lama3, Lama4, Lama5, Lamb1, Lamb2, Lamb3, Lamc1,
Lamc2, Lamc3, Lamp1, Lamp2, Lamp5, Lamtor1, Lamtor2, Lamtor3, Lamtor4, Lamtor5, Lancl1, Lancl2, Lancl3, Lap3, Laptm4a, Laptm4b, Laptm5, Large1, Large2, Larp1, Larp1b, Larp4, Larp4b, Larp6, Larp7,
Lars1, Lars2, Las1l, Lasp1, Lat, Lat2, Lats1, Lats2, Lax1, Layn, Lbh, Lbhd1, Lbhd2, Lbp, Lbr, Lbx1, Lbx2, Lca5, Lca5l, Lcat, Lce1h, Lck, Lclat1, Lcmt1, Lcmt2,
Lcn2, Lcn6, Lcor, Lcorl, Lcp1, Lcp2, Lct, Lctl, Ldaf1, Ldb1, Ldb2, Ldha, Ldhal6b, Ldhb, Ldhc, Ldhd, Ldlr, Ldlrad2, Ldlrad3, Ldlrad4, Ldlrap1, Leap2, Lect2, Lef1, Lefty1,
Lefty2, Lekr1, Lemd1, Lemd2, Lemd3, Leng1, Leng8, Leng9, Leo1, Lep, Lepr, Leprot, Leprotl1, Letm1, Letm2, Letmd1, Lfng, Lgals1, Lgals3, Lgals3bp, Lgals4, Lgals7, Lgals8, Lgals9, Lgalsl,
Lgi1, Lgi2, Lgi3, Lgi4, Lgmn, Lgr4, Lgr5, Lgr6, Lhb, Lhcgr, Lhfpl2, Lhfpl3, Lhfpl4, Lhfpl5, Lhfpl6, Lhfpl7, Lhpp, Lhx1, Lhx2, Lhx3, Lhx4, Lhx5, Lhx6, Lhx8, Lhx9,
Lias, Liat1, Lif, Lifr, Lig1, Lig3, Lig4, Lilra5, Lilra6, Lilrb4a, Lilrb4b, Lim2, Lima1, Limch1, Limd1, Limd2, Lime1, Limk1, Limk2, Lims1, Lims2, Lin28a, Lin28b, Lin37, Lin52,
Lin54, Lin7a, Lin7b, Lin7c, Lin9, Lingo1, Lingo2, Lingo3, Lins1, Lipa, Lipc, Lipe, Lipg, Liph, Lipi, Lipn, Lipo3, Lipt1, Lipt2, Litaf, Litafd, Lix1, Lix1l, Lkaaear1, Llgl1,
Llgl2, Llph, Lman1, Lman2, Lman2l, Lmbr1, Lmbr1l, Lmbrd1, Lmbrd2, Lmcd1, Lmf1, Lmf2, Lmln, Lmna, Lmnb1, Lmnb2, Lmntd1, Lmntd2, Lmo1, Lmo2, Lmo3, Lmo4, Lmo7, Lmod1, Lmod3,
Lmtk2, Lmtk3, Lmx1a, Lnpep, Lnpk, Lnx1, Lnx2, Lonp1, Lonp2, Lonrf1, Lonrf2, Lonrf3, Lox, Loxl1, Loxl3, Loxl4, Lpar1, Lpar2, Lpar3, Lpar4, Lpar5, Lpar6, Lpcat1, Lpcat2, Lpcat3,
Lpcat4, Lpgat1, Lpin1, Lpin2, Lpin3, Lpl, Lpp, Lpxn, Lrat, Lratd1, Lratd2, Lrba, Lrch1, Lrch3, Lrch4, Lrcol1, Lrfn1, Lrfn2, Lrfn3, Lrfn4, Lrfn5, Lrg1, Lrguk, Lrif1, Lrig1,
Lrig2, Lrig3, Lrit3, Lrmda, Lrp1, Lrp10, Lrp11, Lrp12, Lrp1b, Lrp2, Lrp2bp, Lrp3, Lrp4, Lrp5, Lrp6, Lrp8, Lrpap1, Lrpprc, Lrr1, Lrrc1, Lrrc10b, Lrrc14, Lrrc14b, Lrrc15, Lrrc17,
Lrrc18, Lrrc2, Lrrc20, Lrrc23, Lrrc24, Lrrc25, Lrrc27, Lrrc28, Lrrc3, Lrrc32, Lrrc34, Lrrc36, Lrrc37, Lrrc37a, Lrrc38, Lrrc39, Lrrc3b, Lrrc3c, Lrrc4, Lrrc40, Lrrc41, Lrrc42, Lrrc45, Lrrc46, Lrrc47,
Lrrc49, Lrrc4b, Lrrc4c, Lrrc51, Lrrc56, Lrrc57, Lrrc58, Lrrc59, Lrrc61, Lrrc63, Lrrc66, Lrrc7, Lrrc71, Lrrc73, Lrrc74b, Lrrc75a, Lrrc75b, Lrrc78, Lrrc8a, Lrrc8b, Lrrc8c, Lrrc8d, Lrrc8e, Lrrc9, Lrrcc1,
Lrrd1, Lrrfip1, Lrrfip2, Lrriq1, Lrriq3, Lrriq4, Lrrk1, Lrrk2, Lrrn1, Lrrn2, Lrrn3, Lrrn4, Lrrn4cl, Lrrtm1, Lrrtm2, Lrrtm3, Lrrtm4, Lrsam1, Lrtm1, Lrtm2, Lrwd1, Lsamp, Lsg1, Lsm1, Lsm10,
Lsm11, Lsm12, Lsm14a, Lsm14b, Lsm2, Lsm3, Lsm4, Lsm5, Lsm6, Lsm7, Lsm8, Lsmem1, Lsp1, Lsr, Lss, Lst1, Lta, Lta4h, Ltb, Ltb4r1, Ltbp1, Ltbp2, Ltbp4, Ltbr, Ltc4s,
Ltf, Ltk, Ltn1, LTO1, Ltv1, Luc7l, Luc7l2, Luc7l3, Lum, Lurap1, Lurap1l, Luzp1, Luzp2, Lvrn, Lxn, Ly6a, Ly6c2, Ly6d, Ly6e, Ly6g2, Ly6g5b, Ly6g6c, Ly6g6d, Ly6g6e, Ly6h,
Ly6i, Ly6k, Ly6m, Ly75, Ly86, Ly9, Ly96, Lyar, Lyg1, Lyl1, Lyn, Lynx1, Lypd1, Lypd11, Lypd3, Lypd4, Lypd6, Lypd6b, Lypla1, Lypla2, Lyplal1, Lyrm1, Lyrm2, Lyrm4, Lyrm7,
Lyrm9, Lyset, Lysmd1, Lysmd2, Lysmd3, Lysmd4, Lyst, Lyve1, Lyz1, Lyz2, Lyzl4, Lyzl6, Lzic, Lztfl1, Lztr1, Lzts1, Lzts2, Lzts3, M1ap, M6pr, Mab21l1, Mab21l2, Mab21l3, Mab21l4, Macf1,
Macir, Maco1, Macrod1, Macrod2, Macroh2a1, Macroh2a2, Mad1l1, Mad2l1, Mad2l1bp, Mad2l2, Madcam1, Madd, Maea, Mael, Maf, Maf1, Mafa, Mafb, Maff, Mafg, Mafk, Magea13, Mageb16, Mageb3, Maged1,
Maged2, Magee1, Magee2, Mageh1, Magel2, Magi1, Magi2, Magi3, Magix, Magoh, Magohb, Magt1, Maip1, Majin, Mak, Mak16, Mal, Mal2, Mall, Malsu1, Malt1, Mamdc2, Mamdc4, Maml1, Maml2,
Maml3, Mamld1, Mamstr, Man1a, Man1a2, Man1b1, Man1c1, Man2a1, Man2a2, Man2b1, Man2b2, Man2c1, Manba, Manbal, Manea, Maneal, Manf, Mansc1, Mansc4, Maoa, Maob, Map10, Map1a, Map1b, Map1lc3a,
Map1lc3b, Map1s, Map2, Map2k1, Map2k2, Map2k3, Map2k4, Map2k5, Map2k6, Map2k7, Map3k1, Map3k10, Map3k11, Map3k12, Map3k14, Map3k15, Map3k2, Map3k20, Map3k21, Map3k3, Map3k4, Map3k5, Map3k6, Map3k7, Map3k8,
Map3k9, Map4, Map4k1, Map4k2, Map4k3, Map4k4, Map4k5, Map6, Map6d1, Map7, Map7d1, Map7d2, Map7d3, Map9, Mapda, Mapk1, Mapk10, Mapk11, Mapk12, Mapk14, Mapk15, Mapk1ip1, Mapk1ip1l, Mapk3, Mapk4,
Mapk6, Mapk7, Mapk8, Mapk8ip1, Mapk8ip2, Mapk8ip3, Mapk9, Mapkap1, Mapkapk2, Mapkapk3, Mapkapk5, Mapkbp1, Mapre1, Mapre2, Mapre3, Mapt, Marchf1, Marchf10, Marchf11, Marchf2, Marchf3, Marchf4, Marchf5, Marchf6, Marchf7,
Marchf8, Marchf9, Marcks, Marcksl1, Marco, Marf1, Mark1, Mark2, Mark3, Mark4, Mars1, Mars2, Marveld1, Marveld2, Marveld3, Mas1, Maskbp3, Masp1, Masp2, Mast1, Mast2, Mast3, Mast4, Mastl, Mat1a,
Mat2a, Mat2b, Matcap1, Matk, Matn1, Matn2, Matn3, Matn4, Matr3, Mau2, Mavs, Max, Mb, Mb21d2, Mbd2, Mbd3, Mbd3l2, Mbd4, Mbd5, Mbd6, Mbip, Mbl1, Mbl2, Mblac1, Mblac2,
Mbnl1, Mbnl2, Mbnl3, Mboat1, Mboat2, Mboat7, Mbp, Mbtd1, Mbtps1, Mbtps2, Mc1r, Mc3r, Mc4r, Mc5r, Mcam, Mcat, Mcc, Mccc1, Mccc2, Mcee, Mcemp1, Mcf2, Mcf2l, Mcfd2, Mchr1,
Mcidas, Mcl1, Mcm10, Mcm2, Mcm3, Mcm3ap, Mcm4, Mcm6, Mcm7, Mcm8, Mcm9, Mcmbp, Mcmdc2, Mcoln1, Mcoln2, Mcoln3, Mcph1, Mcrip1, Mcrip2, Mcrs1, Mctp1, Mctp2, Mcts1, Mcts2, Mcu,
Mcub, Mcur1, Mdc1, Mdfi, Mdfic, Mdga1, Mdga2, Mdh1, Mdh1b, Mdh2, Mdk, Mdm2, Mdm4, Mdn1, Mdp1, Me1, Me2, Me3, Mea1, Meaf6, Meak7, Mecom, Mecp2, Mecr, Med1,
Med10, Med11, Med12, Med12l, Med13, Med13l, Med14, Med15, Med16, Med17, Med18, Med19, Med20, Med21, Med22, Med24, Med25, Med26, Med27, Med28, Med29, Med30, Med31, Med4, Med6,
Med7, Med8, Med9, Medag, Mef2a, Mef2b, Mef2c, Mef2d, Mefv, Megf10, Megf11, Megf6, Megf8, Megf9, Mei1, Mei4, Meig1, Meiob, Meioc, Meiosin, Meis1, Meis2, Meis3, Melk, Meltf,
Memo1, Men1, Meox1, Meox2, Mep1b, Mepce, Mepe, Mertk, Mesd, Mesp2, Mest, Met, Metap1, Metap1d, Metap2, Metrn, Metrnl, Mettl1, Mettl13, Mettl14, Mettl15, Mettl16, Mettl17, Mettl18, Mettl2,
Mettl21a, Mettl21c, Mettl22, Mettl23, Mettl24, Mettl25, Mettl25b, Mettl26, Mettl27, Mettl28, Mettl3, Mettl4, Mettl5, Mettl6, Mettl8, Mettl9, Mex3a, Mex3b, Mex3c, Mex3d, Mfap1a, Mfap1b, Mfap2, Mfap3, Mfap3l,
Mfap4, Mfap5, Mff, Mfge8, Mfhas1, Mfn1, Mfn2, Mfng, Mfrp, Mfsd1, Mfsd11, Mfsd12, Mfsd2a, Mfsd2b, Mfsd6, Mfsd6l, Mfsd8, Mga, Mgam, Mgarp, Mgat1, Mgat2, Mgat3, Mgat4a, Mgat4b,
Mgat4d, Mgat4e, Mgat5, Mgat5b, Mgl2, Mgll, Mgme1, Mgmt, Mgp, Mgrn1, Mgst1, Mgst2, Mgst3, Mia, Mia2, Mia3, Mib1, Mib2, Mical1, Mical2, Mical3, Micall1, Micall2, Micos10, Micos13,
Micu1, Micu2, Micu3, Mid1, Mid1ip1, Mid2, Mideas, Midn, Mief1, Mief2, Mien1, Mier1, Mier2, Mier3, Mif, Mif4gd, Miga1, Miga2, Miip, Mill2, Milr1, Mims1, Mims2, Minar1, Mindy1,
Mindy2, Mindy3, Mindy4, Mink1, Minpp1, Mios, Miox, Mipep, Mipol1, Mis12, Mis18a, Mis18bp1, Misfa, Misp, Misp3, Mitd1, Mitf, Mix23, Mixl1, Mki67, Mkks, Mkln1, Mknk1, Mknk2, Mkrn1,
Mkrn2, Mkrn2os, Mkrn3, Mks1, Mkx, Mlana, Mlec, Mlf1, Mlf2, Mlh1, Mlh3, Mlip, Mlkl, Mllt1, Mllt10, Mllt11, Mllt3, Mllt6, Mlph, Mlst8, Mlx, Mlxip, Mlxipl, Mlycd, Mmaa,
Mmab, Mmachc, Mmadhc, Mmd, Mmd2, Mme, Mmel1, Mmgt1, Mmgt2, Mmp10, Mmp11, Mmp12, Mmp13, Mmp14, Mmp15, Mmp16, Mmp17, Mmp19, Mmp1a, Mmp1b, Mmp2, Mmp23, Mmp24, Mmp25, Mmp27,
Mmp28, Mmp3, Mmp8, Mmp9, Mms19, Mms22l, Mmut, Mn1, Mnat1, Mnd1, Mndal, Mnmip1, Mns1, Mnt, Mnx1, Moap1, Mob1a, Mob1b, Mob2, Mob3a, Mob3b, Mob3c, Mob4, Mobp, Mocos,
Mocs1, Mocs2, Mocs3, Mogat1, Mogat2, Mogs, Mok, Mon1a, Mon1b, Mon2, Morc1, Morc2a, Morc2b, Morc3, Morc4, Morf4l1, Morf4l2, Morn1, Morn2, Morn3, Morn4, Morn5, Mosmo, Mospd1, Mospd2,
Mospd3, Mov10, Mov10l1, Moxd1, Mpc1, Mpc2, Mpdu1, Mpdz, Mpeg1, Mpg, Mphosph10, Mphosph6, Mphosph8, Mphosph9, Mpi, Mpig6b, Mpl, Mplkip, Mpnd, Mpo, Mpp1, Mpp2, Mpp3, Mpp4, Mpp7,
Mppe1, Mpped2, Mprip, Mpst, Mpv17, Mpv17l, Mpv17l2, Mpz, Mpzl1, Mpzl2, Mpzl3, Mr1, Mrap, Mrap2, Mras, Mrc1, Mrc2, Mre11a, Mreg, Mrfap1, Mrgbp, Mrgpra1, Mrgpra9, Mrgprb1, Mrgprb4,
Mrgprd, Mrgpre, Mrgprf, Mri1, Mrln, Mrm1, Mrm2, Mrm3, Mrnip, Mro, Mroh1, Mroh2a, Mroh3, Mroh5, Mroh6, Mroh7, Mroh8, Mrpl1, Mrpl10, Mrpl11, Mrpl12, Mrpl13, Mrpl14, Mrpl15, Mrpl16,
Mrpl17, Mrpl18, Mrpl19, Mrpl2, Mrpl20, Mrpl21, Mrpl22, Mrpl23, Mrpl24, Mrpl27, Mrpl28, Mrpl3, Mrpl30, Mrpl32, Mrpl33, Mrpl34, Mrpl35, Mrpl36, Mrpl37, Mrpl38, Mrpl39, Mrpl4, Mrpl40, Mrpl41, Mrpl42,
Mrpl43, Mrpl44, Mrpl45, Mrpl46, Mrpl47, Mrpl48, Mrpl49, Mrpl50, Mrpl51, Mrpl52, Mrpl53, Mrpl54, Mrpl55, Mrpl57, Mrpl58, Mrpl9, Mrps10, Mrps11, Mrps12, Mrps14, Mrps15, Mrps16, Mrps17, Mrps18a, Mrps18b,
Mrps18c, Mrps2, Mrps21, Mrps22, Mrps23, Mrps24, Mrps25, Mrps26, Mrps27, Mrps28, Mrps30, Mrps31, Mrps33, Mrps34, Mrps35, Mrps5, Mrps6, Mrps7, Mrps9, Mrrf, Mrs2, Mrtfa, Mrtfb, Mrto4, Ms4a1,
Ms4a10, Ms4a12, Ms4a13, Ms4a14, Ms4a18, Ms4a19, Ms4a20, Ms4a4a, Ms4a4b, Ms4a4c, Ms4a5, Ms4a6b, Ms4a6c, Ms4a6d, Ms4a7, Ms4a8a, Msantd1, Msantd2, Msantd3, Msc, Msgn1, Msh2, Msh3, Msh4, Msh5,
Msh6, Msi1, Msi2, Msl1, Msl2, Msl3, Msl3l2, Msln, Msmb, Msmo1, Msn, Msr1, Msrb1, Msrb2, Msrb3, Mst1, Mst1r, Mstn, Msto1, Msx1, Msx3, Mt-Cyb, Mt1, Mt2, Mt3,
Mta1, Mta2, Mta3, Mtap, Mtarc1, Mtarc2, Mtbp, Mtch1, Mtch2, Mtcl1, Mtcl2, Mtcl3, Mtco1, Mtco2, Mtcp1, Mtdh, Mterf1a, Mterf1b, Mterf2, Mterf3, Mterf4, Mtf1, Mtf2, Mtfmt, Mtfp1,
Mtfr1, Mtfr1l, Mtfr2, Mtg1, Mtg2, Mthfd1, Mthfd1l, Mthfd2, Mthfd2l, Mthfr, Mthfs, Mthfsd, Mthfsl, Mtif2, Mtif3, Mtln, Mtm1, Mtmr1, Mtmr10, Mtmr11, Mtmr12, Mtmr14, Mtmr2, Mtmr3, Mtmr4,
Mtmr6, Mtmr7, Mtmr9, Mtnap1, Mtnd1, Mtnd2, Mtnd3, Mtnd4, Mtnd4l, Mtnd5, Mtnd6, Mtnr1a, Mtnr1b, Mto1, Mtor, Mtpap, Mtpn, Mtr, Mtres1, Mtrex, Mtrf1, Mtrf1l, Mtrr, Mtss1, Mtss2,
Mttp, Mturn, Mtus1, Mtus2, Mtx1, Mtx2, Mtx3, Muc1, Muc13, Muc2, Muc21, Muc4, Muc6, Mucl2, Mucl3, Mug1, Mul1, Mup20, Mup21, Mup3, Mup5, Mus81, Musk, Mutyh, Mvb12a,
Mvb12b, Mvd, Mvk, Mvp, Mx1, Mx2, Mxd1, Mxd3, Mxd4, Mxi1, Mxra7, Mxra8, Myadm, Myadml2, Myb, Mybbp1a, Mybl2, Mybpc1, Mybpc2, Mybpc3, Mybph, Mybphl, Myc, Mycbp, Mycbp2,
Mycbpap, Mycl, Mycn, Myct1, Myd88, Mydgf, Myef2, Myg1, Myh10, Myh11, Myh14, Myh7, Myh7b, Myh9, Myl1, Myl10, Myl12a, Myl12b, Myl2, Myl4, Myl6, Myl6b, Myl9, Mylip, Mylk,
Mylk3, Mylk4, Mylpf, Mymx, Mynn, Myo10, Myo15a, Myo15b, Myo18a, Myo18b, Myo19, Myo1a, Myo1b, Myo1c, Myo1d, Myo1e, Myo1f, Myo1g, Myo1h, Myo3a, Myo3b, Myo5a, Myo5b, Myo5c, Myo6,
Myo7a, Myo9a, Myo9b, Myocd, Myocos, Myof, Myom1, Myom2, Myom3, Myorg, Myoz1, Mypop, Myrf, Myrfl, Myrip, Mysm1, Myt1, Myt1l, Myzap, Mzb1, Mzf1, Mzt1, Mzt2, N4bp1, N4bp2,
N4bp2l1, N4bp2l2, N4bp3, Naa10, Naa11, Naa12, Naa15, Naa16, Naa20, Naa25, Naa30, Naa35, Naa38, Naa40, Naa50, Naa60, Naa80, Naaa, Naalad2, Nab1, Nab2, Nabp1, Nabp2, Naca, Nacad,
Nacc1, Nacc2, Nadk, Nadk2, Nadsyn1, Nae1, Naf1, Naga, Nagk, Naglu, Nagpa, Nags, Naif1, Naip2, Naip5, Naip6, Nalcn, Nalf1, Nalf2, Nampt, Nanog, Nanos1, Nanp, Nans, Nap1l1,
Nap1l2, Nap1l3, Nap1l4, Nap1l5, Napa, Napb, Napepld, Napg, Naprt, Napsa, Narf, Nars1, Nars2, Nasp, Nat10, Nat14, Nat2, Nat8f1, Nat8f2, Nat8f3, Nat8f4, Nat8f5, Nat8f7, Nat8l, Nat9,
Natd1, Nav1, Nav2, Nav3, Naxd, Naxe, Nbas, Nbdy, Nbea, Nbeal1, Nbeal2, Nbl1, Nbn, Nbr1, Ncald, Ncam1, Ncam2, Ncan, Ncapd2, Ncapg, Ncapg2, Ncaph, Ncaph2, Ncbp1, Ncbp2,
Ncbp2as2, Ncbp3, Nccrp1, Ncdn, Nceh1, Ncf1, Ncf2, Ncf4, Nck1, Nck2, Nckap1, Nckap1l, Nckap5, Nckap5l, Nckipsd, Ncln, Ncmap, Ncoa1, Ncoa2, Ncoa4, Ncoa5, Ncoa6, Ncoa7, Ncor2, Ncs1,
Ncstn, Ndc1, Ndc80, Nde1, Ndel1, Ndfip1, Ndfip2, Ndn, Ndnf, Ndor1, Ndrg1, Ndrg2, Ndrg3, Ndrg4, Ndst1, Ndst2, Ndst3, Ndst4, Ndufa1, Ndufa10, Ndufa11, Ndufa12, Ndufa13, Ndufa2, Ndufa3,
Ndufa5, Ndufa6, Ndufa7, Ndufa8, Ndufa9, Ndufab1, Ndufaf1, Ndufaf2, Ndufaf3, Ndufaf4, Ndufaf5, Ndufaf6, Ndufaf7, Ndufaf8, Ndufb10, Ndufb11, Ndufb11b, Ndufb2, Ndufb3, Ndufb4, Ndufb5, Ndufb6, Ndufb7, Ndufb8, Ndufb9,
Ndufc1, Ndufc2, Ndufs1, Ndufs2, Ndufs3, Ndufs4, Ndufs5, Ndufs6, Ndufs7, Ndufs8, Ndufv1, Ndufv2, Ndufv3, Neb, Nebl, Necab1, Necab2, Necab3, Necap1, Necap2, Nectin1, Nectin2, Nectin3, Nectin4, Nedd1,
Nedd4, Nedd4l, Nedd8, Nedd9, Nefh, Nefl, Nefm, Negr1, Neil1, Neil2, Neil3, Nek1, Nek10, Nek11, Nek2, Nek3, Nek4, Nek5, Nek6, Nek7, Nek8, Nek9, Nelfa, Nelfb, Nelfcd,
Nelfe, Nell1, Nell2, Nemf, Nemp1, Nemp2, Nenf, Nes, Net1, Neto1, Neto2, Neu1, Neu2, Neu3, Neu4, Neurl1a, Neurl1b, Neurl2, Neurl3, Neurl4, Neurod1, Neurod4, Neurog1, Neurog3, Nexmif,
Nexn, Nf1, Nf2, Nfam1, Nfasc, Nfat5, Nfatc2, Nfatc2ip, Nfatc3, Nfatc4, Nfe2l1, Nfe2l2, Nfe2l3, Nfia, Nfib, Nfic, Nfil3, Nfix, Nfkb1, Nfkb2, Nfkbia, Nfkbib, Nfkbid, Nfkbie, Nfkbil1,
Nfkbiz, Nfrkb, Nfs1, Nfu1, Nfx1, Nfxl1, Nfya, Nfyb, Nfyc, Ngb, Ngdn, Ngef, Ngf, Ngly1, Ngp, Ngrn, Nhej1, Nherf1, Nherf2, Nherf4, Nhlh1, Nhlrc1, Nhlrc2, Nhlrc3, Nhp2,
Nhs, Nhsl1, Nhsl2, Niban1, Niban2, Niban3, Nicn1, Nicol1, Nid2, Nif3l1, Nifk, Nim1k, Nin, Ninj1, Ninj2, Ninl, Nip7, Nipa1, Nipa2, Nipal1, Nipal2, Nipal3, Nipal4, Nipbl, Nipsnap1,
Nipsnap2, Nipsnap3a, Nipsnap3b, Nisch, Nit1, Nit2, Nkain1, Nkain2, Nkain3, Nkain4, Nkap, Nkapd1, Nkapl, Nkd1, Nkd2, Nkg7, Nkiras1, Nkiras2, Nkpd1, Nkrf, Nktr, Nkx1-1, Nkx1-2, Nkx2-1, Nkx2-2,
Nkx3-1, Nkx3-2, Nkx6-2, Nle1, Nlgn1, Nlgn2, Nlgn3, Nlk, Nln, Nlrc3, Nlrc4, Nlrp10, Nlrp12, Nlrp14, Nlrp1a, Nlrp1b, Nlrp3, Nlrp4a, Nlrp4b, Nlrp4c, Nlrp4e, Nlrp6, Nlrx1, Nmb, Nmbr,
Nmd3, Nme1, Nme2, Nme3, Nme4, Nme5, Nme6, Nme7, Nme8, Nme9, Nmi, Nmnat1, Nmnat2, Nmnat3, Nmral1, Nmrk1, Nmt1, Nmt2, Nmu, Nmur1, Nmur2, Nnat, Nnmt, Nnt, Noa1,
Noazfp, Nob1, Noc2l, Noc3l, Noc4l, Noct, Nod1, Nod2, Nodal, Nog, Nol10, Nol11, Nol12, Nol3, Nol4, Nol4l, Nol6, Nol7, Nol8, Nol9, Nolc1, Nom1, Nomo1, Nono, Nop10,
Nop14, Nop16, Nop2, Nop53, Nop56, Nop58, Nop9, Nopchap1, Nos1, Nos1ap, Nos2, Nosip, Nostrin, Notch1, Notch3, Notch4, Noto, Notum, Nova1, Nova2, Nox1, Nox4, Noxa1, Noxo1, Npas1,
Npas2, Npas4, Npat, Npb, Npbwr1, Npc1, Npc1l1, Npc2, Npcd, Npdc1, Npepl1, Npepps, Npff, Npffr1, Npffr2, Nphp1, Nphp3, Nphp4, Nphs1, Nphs2, Npl, Nploc4, Npm1, Npm3, Npnt,
Nppa, Nppb, Nppc, Npr1, Npr2, Nprl2, Nprl3, Nptn, Nptx1, Nptx2, Nptxr, Npy, Npy1r, Npy2r, Npy4r, Npy5r, Npy6r, Nqo1, Nqo2, Nr0b1, Nr0b2, Nr1d1, Nr1d2, Nr1h2, Nr1h3,
Nr1h4, Nr1i2, Nr1i3, Nr2c1, Nr2c2, Nr2c2ap, Nr2e1, Nr2e3, Nr2f1, Nr2f2, Nr2f6, Nr3c2, Nr4a1, Nr4a2, Nr4a3, Nr5a1, Nr5a2, Nr6a1, Nradd, Nrarp, Nras, Nrbf2, Nrbp1, Nrbp2, Nrcam,
Nrdc, Nrde2, Nrep, Nrf1, Nrg1, Nrg2, Nrg3, Nrg4, Nrgn, Nrip1, Nrip2, Nrip3, Nrk, Nrm, Nrn1, Nrn1l, Nrp1, Nrp2, Nrros, Nrsn1, Nrsn2, Nrtn, Nrxn1, Nrxn2, Nrxn3,
Nsa2, Nsd1, Nsd2, Nsd3, Nsdhl, Nsf, Nsfl1c, Nsg1, Nsg2, Nsl1, Nsmaf, Nsmce1, Nsmce2, Nsmce3, Nsmce4a, Nsmf, Nsrp1, Nsun2, Nsun3, Nsun4, Nsun5, Nsun6, Nsun7, Nt5c, Nt5c1a,
Nt5c2, Nt5c3, Nt5c3b, Nt5dc1, Nt5dc2, Nt5dc3, Nt5e, Nt5el, Nt5m, Ntan1, Ntaq1, Ntf3, Ntf5, Nthl1, Ntm, Ntmt1, Ntn1, Ntn3, Ntn4, Ntn5, Ntng1, Ntng2, Ntpcr, Ntrk1, Ntrk2,
Ntrk3, Nts, Ntsr1, Ntsr2, Nuak1, Nuak2, Nub1, Nubp1, Nubp2, Nubpl, Nucb1, Nucb2, Nucks1, Nucleolin, Nudc, Nudcd1, Nudcd2, Nudcd3, Nudt1, Nudt12, Nudt13, Nudt14, Nudt16, Nudt16l1, Nudt17,
Nudt18, Nudt19, Nudt2, Nudt21, Nudt22, Nudt3, Nudt4, Nudt5, Nudt6, Nudt7, Nudt8, Nudt9, Nuf2, Nufip1, Nufip2, Nuggc, Numa1, Numb, Numbl, Nup107, Nup133, Nup153, Nup155, Nup160, Nup188,
Nup205, Nup210, Nup210l, Nup214, Nup35, Nup37, Nup42, Nup43, Nup50, Nup54, Nup58, Nup62cl, Nup85, Nup88, Nup93, Nupr1, Nupr2, Nus1, Nusap1, Nutf2, Nutm1, Nutm2, Nvl, Nwd1, Nwd2,
Nxf1, Nxf2, Nxn, Nxnl1, Nxnl2, Nxpe3, Nxpe5, Nxph1, Nxph2, Nxph3, Nxph4, Nxt1, Nxt2, Nyap1, Nyap2, Nynrin, Oacyl, Oaf, Oard1, Oas1a, Oas1b, Oas1c, Oas1d, Oas1f, Oas1g,
Oas1h, Oas2, Oas3, Oasl1, Oasl2, Oat, Oaz1, Oaz2, Oaz3, Obi1, Obscn, Obsl1, Oc90, Ocel1, Ociad1, Ociad2, Ocln, Ocrl, Ocstamp, Odad1, Odad3, Odad4, Odaph, Odc1, Odf1,
Odf2, Odf2l, Odf4, Odr4, Ofd1, Oga, Ogdh, Ogdhl, Ogfod1, Ogfod2, Ogfod3, Ogfr, Ogfrl1, Ogg1, Ogn, Ogt, Oip5, Oit3, Ola1, Olfm1, Olfm2, Olfm3, Olfm4, Olfm5, Olfml1,
Olfml2a, Olfml2b, Olfml3, Olfr403, Olfr64, Olig1, Olig2, Olig3, Olr1, Oma1, Omd, Omg, Omp, Onecut1, Onecut2, Onecut3, Ooep, Oog2, Oosp1, Opa1, Opa3, Opcml, Ophn1, Oplah, Opn1mw,
Opn1sw, Opn3, Oprd1, Oprk1, Oprl1, Oprm1, Optc, Optn, Or10a3, Or10a49, Or10a5, Or10aa1, Or10aa3, Or10ab4, Or10ab5, Or10ad1, Or10ad1b, Or10ag54, Or10ah1-ps1, Or10ak13, Or10ak16, Or10al3, Or10al7, Or10g1b, Or10j2,
Or10k2, Or10x1, Or11a4, Or12d13, Or12d14-ps1, Or12d17, Or12e14, Or12e8, Or12k7, Or13a26, Or13c9, Or14c41, Or14c45, Or14j2, Or14j4, Or14j6, Or14j7, Or14j9, Or1ad8, Or1e21, Or1e31, Or1f12, Or1i2, Or1j10, Or1j13,
Or1j17, Or1m1, Or1o4, Or1q1, Or2a57, Or2ah1, Or2aj4, Or2b28, Or2d36, Or2d4, Or2f1b, Or2h2, Or2i1, Or2j3, Or2k2, Or2n1b, Or2n1e, Or2r11, Or2t43, Or2t48, Or2v1, Or2y1, Or2y1e, Or2y3, Or3a1c,
Or4a15, Or4a47, Or4a70, Or4a77, Or4a78, Or4a81, Or4c102, Or4c103, Or4c10b, Or4c110, Or4c113, Or4c117, Or4c11c, Or4c123, Or4d10c, Or4f59, Or4k41, Or4l15, Or4p8, Or4x11, Or4x6, Or51a24, Or51ag1, Or51b4, Or51f5,
Or51q1, Or51q1c, Or51r1, Or52a20, Or52a24, Or52ab4, Or52b2, Or52b3, Or52b4i, Or52h2, Or52n1, Or52n4, Or52n5, Or55b10, Or56b35, Or5a3, Or5ac15, Or5ac22, Or5al5, Or5an9, Or5ar1, Or5b111, Or5b123, Or5b24, Or5d16,
Or5d35, Or5d37, Or5d44, Or5g9, Or5h18, Or5k17, Or5k8, Or5m11, Or5m13, Or5p4, Or5p56, Or5p72, Or5p81, Or5v1, Or5w13, Or5w19, Or5w1b, Or6b2b, Or6b3, Or6b6, Or6c201, Or6c214, Or6c35, Or6c3b, Or6c69c,
Or6d13, Or6k2, Or6s1, Or6x1, Or7c70, Or8b12, Or8b3, Or8b55, Or8c11, Or8d6, Or8g21, Or8g26, Or8g2b, Or8g37, Or8g54, Or8h7, Or8k32, Or8u8, Or9g19, Or9m1b, Or9r3, Or9s13, Or9s14, Orai1, Orai2,
Orai3, Orc1, Orc2, Orc3, Orc4, Orc5, Orc6, Orm1, Orm2, Orm3, Ormdl1, Ormdl2, Ormdl3, Os9, Osbp, Osbp2, Osbpl10, Osbpl11, Osbpl1a, Osbpl2, Osbpl3, Osbpl5, Osbpl6, Osbpl7, Osbpl8,
Osbpl9, Oscar, Oscp1, Oser1, Osgep, Osgepl1, Osgin1, Osgin2, Osm, Osmr, Osr1, Osr2, Ost4, Ostc, Ostf1, Ostm1, Otc, Otoa, Otol1, Otop1, Otop2, Otop3, Otos, Otp, Otub1,
Otub2, Otud1, Otud3, Otud4, Otud5, Otud6a, Otud6b, Otud7a, Otud7b, Otulin, Otulinl, Otx1, Ovca2, Ovol1, Ovol2, Ovol3, Oxa1l, Oxct1, Oxct2a, Oxct2b, Oxgr1, Oxld1, Oxnad1, Oxr1, Oxsm,
Oxsr1, Oxt, Oxtr, P2rx1, P2rx2, P2rx3, P2rx4, P2rx5, P2rx6, P2rx7, P2ry1, P2ry10, P2ry10b, P2ry12, P2ry13, P2ry14, P2ry2, P2ry6, P3h1, P3h2, P3h3, P3h4, P4ha1, P4ha2, P4ha3,
P4hb, P4htm, Pa2g4, Pabir1, Pabir2, Pabpc1, Pabpc1l, Pabpc4, Pabpc4l, Pabpc5, Pabpc6, Pabpn1, Pacc1, Pacrg, Pacrgl, Pacs1, Pacs2, Pacsin1, Pacsin2, Pacsin3, Padi2, Padi3, Padi4, Padi6, Paf1
